Organism: Danio rerio
Source: Gene Ontology annotations
Aspect: cellular component
Evidence codes: IBA biological aspect of ancestor; ISS sequence or structural similarity

Genes annotated directly (1):
- pigm (phosphatidylinositol glycan anchor biosynthesis, class M): part of, ISS; IBA

GO term: glycosylphosphatidylinositol-mannosyltransferase I complex
A protein complex that is involved in the transfer of the four mannoses in the GPI-anchor precursor. In yeast S. cerevisiae this complex consists of Pbn1p and Gpi14p and in rat this complex consists of PIG-X and PIG-M.
Identifier: GO:1990529
Parent terms: is a mannosyltransferase complex; is a endoplasmic reticulum protein-containing complex
